# facial nerve morphogenesis

Organism: Homo sapiens
Source: Harmonizome dataset GO Biological Process Annotations 2015
Set type: biological process

The process in which the anatomical structure of the facial nerve is generated and organized. This sensory and motor nerve supplies the muscles of facial expression and the expression and taste at the anterior two-thirds of the tongue. The principal branches are the superficial opthalmic, buccal, palatine and hyomandibular. The main trunk synapses within pterygopalatine ganglion in the parotid gland and this ganglion then gives of nerve branches which supply the lacrimal gland and the mucous secreting glands of the nasal and oral cavities. (Gene Ontology, GO_0021610)

Genes (1):
- SIX1 (SIX homeobox 1)

Link: http://amigo.geneontology.org/amigo/term/GO:0021610
